cytosol
Candida albicans SC5314, Gene Ontology annotations

The part of the cytoplasm that does not contain organelles but which does contain other particulate matter, such as protein complexes.

Identifier: GO:0005829
Parent terms: is a cellular anatomical structure; part of cytoplasm
Child terms with annotated genes: phosphopyruvate hydratase complex (1); chaperonin-containing T-complex (8); 6-phosphofructokinase complex (2); ribonucleoside-diphosphate reductase complex (2); 3-isopropylmalate dehydratase complex (1); chaperonin ATPase complex (1); cytosolic ribosome (85); TSC1-TSC2 complex (2); ER membrane insertion complex (3); Las1 complex (1); sulfurtransferase complex (3)
Aspect: cellular component
Evidence codes: IBA biological aspect of ancestor; IDA direct assay; IEA electronic annotation; IGI genetic interaction; ISA sequence alignment; ISO sequence orthology; ISS sequence or structural similarity

Genes annotated directly (33):
- GCN5 (histone acetyltransferase): located in, IDA PMID:25656079
- PEX7 (Pex7p): located in, ISO PMID:16978390 | is active in, IBA
- NTH1 (alpha,alpha-trehalase NTH1): located in, ISS PMID:9421900
- CDC60 (leucine--tRNA ligase): located in, IGI PMID:11574161; ISS PMID:11574161
- HXK1 (hexokinase 1): located in, IDA PMID:23341961 | is active in, IBA
- BCY1 (cAMP-dependent protein kinase regulatory subunit): located in, IDA PMID:39998251 | is active in, IBA
- TFP1 (H(+)-transporting V1 sector ATPase subunit A): located in, IDA PMID:25220074
- TRX1 (thioredoxin): located in, IDA PMID:20679492 | is active in, IBA
- TPK2 (cAMP-dependent protein kinase catalytic subunit): located in, IDA PMID:39998251 | is active in, IBA
- PEX5 (Pex5p): located in, ISO PMID:16978390 | is active in, IBA
- GDH2 (glutamate dehydrogenase (NAD(+))): located in, IDA PMID:34460867
- ACS1 (acetate--CoA ligase 1): located in, ISA PMID:18689527 | is active in, IBA
- NAG6 (dynamin-like GTPase): located in, ISS PMID:12076781
- CTN1 (carnitine O-acetyltransferase): located in, IDA PMID:20522553
- SOD3 (Sod3p): located in, IGI with SGD:S000003865 PMID:11562375; ISS PMID:11562375
- ACS2 (acetate--CoA ligase): located in, IGI with SGD:S000004143 PMID:18689527; ISA PMID:18689527 | is active in, IBA
- SOD1 (superoxide dismutase): located in, IDA PMID:28033429; IDA PMID:9750335; IDA PMID:10216241
- YNK1 (nucleoside diphosphate kinase): located in, IDA PMID:7487065
- MVD (diphosphomevalonate decarboxylase): located in, IEA | is active in, IBA
- YPD1 (Ypd1p): located in, IDA PMID:24489039
- SSB1 (Hsp70 family ATPase): located in, IEA | is active in, IBA
- GND1 (phosphogluconate dehydrogenase (decarboxylating)): located in, IDA PMID:22094058 | is active in, IBA
- ZWF1 (glucose-6-phosphate dehydrogenase): located in, IDA PMID:22094058 | is active in, IBA
- TRR1 (thioredoxin-disulfide reductase): located in, IGI with SGD:S000002761 PMID:20949076 | is active in, IBA
- PEX19 (Pex19p): located in, ISO PMID:16978390
- ACH1 (acetyl-CoA hydrolase): located in, IGI with SGD:S000000111 PMID:18689527; ISA PMID:18689527
- FDH1 (formate dehydrogenase (NAD+)): located in, ISS PMID:12794933 | is active in, IBA
- ENO1 (phosphopyruvate hydratase): located in, IDA PMID:9043108
- CTN3 (carnitine O-acetyltransferase): located in, IDA PMID:20522553 | is active in, IBA
- CSH1 (Csh1p): located in, IDA PMID:14766906
- TPK1 (cAMP-dependent protein kinase catalytic subunit TPK1): located in, IDA PMID:39998251 | is active in, IBA
- HSP70 (Hsp70 family chaperone): located in, IDA PMID:9043108 | is active in, IBA
- PEX6 (AAA family ATPase peroxin 6): located in, ISO PMID:16978390 | is active in, IBA

Genes annotated directly: located in, IEA (14):
AGE1, AUT7, CAALFM_C208380CA, CAALFM_C702080WA, CLA4, GLE2, GPX31, PAP1, PIN3, SKY1, TOP1, TRY3, TSC11, YRB1

Genes annotated directly: is active in, IBA (304):
KAP120, SNZ1, AHA1, CAALFM_C700210CA, ARA1, HOM3, OBPA, PRE4, OSH2, CDC11, CAALFM_C200840WA, SNO1, UBP1, SES1, VAS1, GDI1, DJP1, SPE3, CAALFM_C702340CA, GLK4, CAALFM_CR06530WA, CAALFM_CR00430CA, HAM1, CAALFM_C405390WA, SSA2,
ARG1, CAALFM_CR07470WA, CAALFM_C401780CA, MSI3, CAALFM_CR09350CA, ERG12, PFK26, GRE3, EFB1, WH11, CAALFM_C602020CA, YDJ1, CAALFM_C102440CA, GLK1, RPN9, STE23, CAALFM_C602230WA, KTI11, CAALFM_C106800WA, RAD23, ERF1, CAALFM_C103370WA, PLB1, FBP1, HYU1,
BUD16, RLI1, ADE13, RIC1, NBP35, PPH21, URA2, CAALFM_C204380CA, CAALFM_C301280WA, HET1, ESS1, CAALFM_C206120CA, SEP7, SPO1, MIS11, ASN1, LHS1, CKA2, AAT22, GDH3, TMA19, VPS9, NMD5, TSA1B, CDC48,
PDC12, CAALFM_C100860WA, HEM4, HXK2, CAALFM_C210070WA, SFH5, PUP1, GRX3, GLR1, CAALFM_C209670CA, LYS5, HTS1, RIA1, PRE9, DOT4, CAALFM_C307170CA, ZTA1, CAALFM_C114430CA, CAALFM_C205590CA, CAALFM_CR07080WA, PGK1, RHO2, CAALFM_C703350CA, CAALFM_C300520WA, ADE5,7,
CAALFM_C403140CA, POP3, CAALFM_CR09330CA, PLB5, MES1, CAALFM_C103400WA, GPM1, GLY1, SHP1, FUN31, FDH3, CAALFM_C500620WA, PMM1, CAALFM_C107690CA, SPL1, CAALFM_C701280CA, GCN1, CAALFM_C406670WA, CAALFM_C202870WA, CAALFM_C406850CA, CAALFM_C201630WA, OSH4, ASC1, CAALFM_CR08420WA, PRO1,
HSP90, ATG1, CAALFM_C110420CA, TRP4, SBA1, PDC11, CAALFM_C702090CA, CAALFM_C208850CA, CAALFM_CR09670CA, PMI1, CAALFM_C102320CA, RDI1, CAALFM_CR05980WA, PRE3, RPG1A, ADE17, MIS12, GAD1, PRE2, CAALFM_C702630WA, APM4, CAALFM_C210630WA, CAALFM_C207220WA, RIB3, RPS18,
MMD1, VPS28, OSH3, CAALFM_C202000WA, FBA1, CAALFM_C114020WA, MEU1, CAALFM_C202360CA, CAALFM_CR06030CA, HEM2, NMT1, ATG13, CAALFM_C602980CA, GPD1, ROD1, RHO3, TPD3, CAALFM_C406860CA, CAALFM_C210050WA, CAALFM_C502280CA, CKA1, PRP24, CAALFM_C110950CA, PGI1, CAALFM_C210460CA,
CAALFM_C400470CA, CAALFM_CR05160CA, TPI1, GUA1, GSH2, TEP1, SPR28, ACO1, HSP104, SAM2, LKH1, CDC55, LTV1, CDC21, DAK2, GUK1, PNP1, CAALFM_C602800WA, CAR1, CAALFM_C201060CA, POX18, TSA1, CAALFM_C700340CA, CAALFM_C206890CA, CAALFM_C603180CA,
RNA1, RPS1, NPT1, SAH1, AAT21, CAALFM_C202720WA, CAALFM_C404720WA, CAALFM_CR08330WA, PLB2, ARO10, MDH1, EFT2, URA3, CAALFM_CR01570WA, CAALFM_CR04880WA, GPM2, CAALFM_C702670WA, NCP1, ZUO1, GDA100, HCH1, PRE1, THI20, ADO1, SNU114,
PCK1, DPS1-1, C5_02110W_A, EGD1, XYL2, PLB4.5, RIO2, CAALFM_C111080WA, TIP41, TDH3, RHO1, ARG4, CAALFM_C300380CA, SAP155, PGM2, PPT1, MDH1-3, GLN4, LEU2, PLB3, CAALFM_C601480WA, GAL1, GCY1, CAALFM_C405810WA, CAALFM_C404750WA,
PEX1, XKS1, CAALFM_C502210WA, CAALFM_C504920CA, CAALFM_C210670WA, SIS1, CAALFM_C209970CA, CAALFM_C306860CA, CAALFM_C604290WA, PYC2, UAP1, SRP54, CAALFM_C207430CA, CAALFM_C301420CA, ARO2, CAALFM_C113330CA, CAALFM_C301520CA, BUD32, TKL1, CAALFM_C101840CA, GPD2, CAALFM_C210860CA, ACO2, RIM8, GPH1,
SAP190, ATX1, MET10, SPE2, NCS2, SOL3, CAALFM_C107220WA, PRX1, CAALFM_C307330WA, CAALFM_CR08550WA, VIP1, ECM21, CAALFM_C601750CA, TAP42, SSZ1, RBK1, CAALFM_C700150WA, GUS1, GOR1, SNL1, UBP13, TIF5, IFM3, MET13, CAALFM_C101300WA,
CAALFM_C503770CA, GAL10, CAALFM_C102740CA, CRL1

Further genes annotated to more specific terms (104):
- RPS16A (40S ribosomal protein uS9)
- RPS26A (40S ribosomal protein eS26)
- RPL30 (60S ribosomal protein eL30)
- RPL20B (60S ribosomal protein eL20)
- RPS27A (40S ribosomal protein eS27)
- YST1 (40S ribosomal protein uS2)
- RPS8A (40S ribosomal protein eS8)
- RPL10A (60S ribosomal protein uL1)
- CAALFM_C205710CA (60S ribosomal protein eL33)
- RPL17B (60S ribosomal protein uL22)
- RPS21B (40S ribosomal protein eS21)
- RPP1A (ribosomal protein P1)
- RPS5 (40S ribosomal protein uS7)
- RPL15A (60S ribosomal protein eL15)
- RPL35 (60S ribosomal protein uL29)
- CCT2 (chaperonin-containing T-complex subunit)
- CCT6 (chaperonin-containing T-complex subunit)
- RPL5 (60S ribosomal protein uL18)
- RPS23A (40S ribosomal protein uS12)
- CCT7 (chaperonin-containing T-complex subunit)
- RPP0 (60S ribosomal protein uL10)
- RPS30 (40S ribosomal protein eS30)
- RPL21A (60S ribosomal protein eL21)
- RPS22A (40S ribosomal protein uS8)
- CAALFM_C405820WA (uncharacterized protein)
- RPS12 (40S ribosomal protein eS12)
- RPL23A (60S ribosomal protein uL14)
- CAALFM_C501540WA (40S ribosomal protein uS17)
- RPL13 (60S ribosomal protein eL13)
- RPL39 (60S ribosomal protein eL36)
- RPL12 (60S ribosomal protein uL11)
- RPL7 (Rpl7p)
- RPL18 (60S ribosomal protein eL18)
- RPL2 (60S ribosomal protein uL2)
- CAALFM_C206090WA (uncharacterized protein)
- RPL24A (60S ribosomal protein eL24)
- PFK2 (6-phosphofructokinase subunit beta)
- RPS15 (40S ribosomal protein uS19)
- RPS3 (40S ribosomal protein uS3)
- RPL38 (60S ribosomal protein eL38)
- CCT8 (chaperonin-containing T-complex subunit)
- PFK1 (6-phosphofructokinase subunit alpha)
- RPL11 (60S ribosomal protein uL5)
- RPS9B (40S ribosomal protein uS4)
- CAALFM_C103620CA (40S ribosomal protein uS8)
- CAALFM_C402780WA (chaperonin-containing T-complex subunit)
- RPL3 (60S ribosomal protein uL3)
- RPL19A (60S ribosomal protein eL19)
- RDN18 (18S ribosomal RNA)
- RPL14 (60S ribosomal protein eL14)
- CAALFM_CR08480CA (40S ribosomal protein uS14)
- RDN58 (5.8S ribosomal RNA)
- RPS14B (40S ribosomal protein uS11)
- RNR1 (ribonucleotide-diphosphate reductase subunit)
- RPL4B (60S ribosomal protein uL4)
- RPS13 (40S ribosomal protein uS15)
- LEU1 (3-isopropylmalate dehydratase)
- RPS17B (40S ribosomal protein eS17)
- RPS21 (40S ribosomal protein uS5)
- RPL16A (60S ribosomal protein uL13)
- RPS24 (40S ribosomal protein eS24)
- CAALFM_C105720WA (60S ribosomal protein uL30)
- TSC2 (Tsc2p)
- RPS7A (40S ribosomal protein eS7)
- RNR3 (Rnr3p)
- RPL43A (60S ribosomal protein eL43)
- CAALFM_C106470WA (60S ribosomal protein eL39)
- RPL82 (60S ribosomal protein eL8)
- RPS25B (40S ribosomal protein eS25)
- CAALFM_C401500WA (uncharacterized protein)
- RPL10 (60S ribosomal protein uL16)
- CAALFM_C703830CA (uncharacterized protein)
- DOM34
- RDN5 (5S ribosomal RNA)
- RPL9B (60S ribosomal protein uL6)
- UBI3 (ubiquitin-ribosomal 40S subunit protein S31 fusion protein)
- CAALFM_C102330CA (60S ribosomal protein uL24)
- CAALFM_C106890CA (60S ribosomal protein eL34)
- RPL42 (60S ribosomal protein eL42)
- RPS19A (40S ribosomal protein eS19)
- RPS4A (40S ribosomal protein eS4)
- RPS42 (40S ribosomal protein eS4)
- RPS28B (40S ribosomal protein eS28)
- CCT3 (chaperonin-containing T-complex subunit)
- CCT5 (chaperonin-containing T-complex subunit)
- RPL32 (60S ribosomal protein eL32)
- SUP35 (translation termination factor GTPase eRF3)
- TCP1 (chaperonin-containing T-complex alpha subunit)
- SGT2 (Sgt2p)
- RPL6 (60S ribosomal protein eL6)
- RPL25 (60S ribosomal protein uL23)
- UBI4 (ubiquitin)
- RPL37B (60S ribosomal protein eL37)
- RPL29 (60S ribosomal protein eL29)
- RPL8B (60S ribosomal protein eL8)
- RDN25 (25S ribosomal RNA)
- CAALFM_C205410WA (60S ribosomal protein eL31)
- RPP1B (ribosomal protein P1 beta)
- RPS10 (40S ribosomal protein eS10)
- RPS20 (40S ribosomal protein uS10)
- RPS27 (40S ribosomal protein eS27)
- RPL28 (60S ribosomal protein uL15)
- RPL27A (60S ribosomal protein eL27)
- LAS1 (rRNA-processing protein)
